positive regulation of protein localization to Cajal body (GO:1904871)
Mus musculus, miEAA, GO Annotations indirect mature

microRNAs (1):
- mmu-miR-15a-5p
